KASUMI1-haematopoietic and lymphoid tissue
Homo sapiens, Enrichr library Achilles fitness

Set type: genes whose shRNA knockdown changes the fitness of a cancer cell line more than in other lines
Resource: http://www.broadinstitute.org/achilles

Fitness increased (417):
ACTR3, ACVR1, ACVR2B, ACVRL1, ADK, ADPGK, AK2, AK3, AK8, AKT1, AKT2, AKT3, ALDH1B1, ALDH2, ALDH7A1, ALDOA, ANAPC16, ANAPC2, ANKRD20A9P, AP5B1, ARGFX, ARHGAP39, ARHGEF39, ARL3, ARPIN-AP3S2,
ATM, ATP12A, ATR, AUP1, AURKB, AXL, B4GALT7, BCR, BMP2K, BMPR1A, BMPR2, BOLA3-DT, BRD4, BRSK1, BRSK2, BTK, BUB1B, C17orf75, C8orf44-SGK3, CALM2, CAMK1G, CAMK4, CAPN12, CASK, CD47,
CDC40, CDC42, CDK10, CDK11B, CDK4, CDK6, CDK9, CDKL1, CDKL3, CERT1, CHEK1, CHEK2, CHEK2P2, CHFR, CIRSR, CKM, CLK1, CLK3, CLNS1A, COL8A1, COQ8A, CPN1, CPSF1, CRKL, CSNK1A1,
CSNK1E, CSNK1G3, CSNK2B, CTR9, CTRL, CYP20A1, DARS1, DCLRE1C, DCTN1, DDX27, DDX4, DGKA, DGKB, DGKE, DGKG, DGKH, DHX15, DNAH5, DNAJC6, DPM2, DPP9, DRP2, DYRK1B, EFTUD2, EGFR,
EIF2AK2, EIF2AK3, EIF2S2, EIF3E, EIF3G, ELAVL1, EPHA4, EPX, ERBB2, ERBB3, ERCC1, ESPL1, ETV7, F11R, FCGBP, FCGR1A, FER, FERMT1, FGF8, FGFR3, FOXD3, FRK, FXN, FYN, FZD3,
GALK2, GATA6, GCM1, GK5, GLE1, GLS2, GLYCTK, GNE, GRK2, GRK4, GRK5, GSK3A, GTF2H5, GTSE1, GUCY1A2, GUCY2C, H4C16, HCK, HELLS, HIPK1, HIPK4, HRG, HSDL2, HSP90B1, HUNK,
HUWE1, HYLS1, IFNA14, IGF1R, IKBKB, ILK, INSR, INSRR, ISY1, JAK3, KDR, KRR1, KRT75, LARGE1, LIN52, LOC389906, LOC440300, LOC729162, LRPPRC, LRRK2, LTK, LYN, MAGI1, MAP3K1, MAP3K11,
MAP3K12, MAP3K14, MAP3K21, MAP3K4, MAP3K7, MAP3K7CL, MAP4K2, MAP4K3, MAPK1, MAPK13, MAPK14, MAPK4, MAPKAPK2, MAPKAPK5, MARK3, MASTL, MATR3, MBD6, MDM4, MED28, MED30, MELK, MET, METAP2, MEX3B,
MINK1, MLEC, MLKL, MMP23A, MMP23B, MOS, MSANTD2, MST1R, MTOR, MUSK, MYO1A, MYO3A, MYO3B, NECTIN4, NEK11, NEK2, NEK5, NINJ2, NLK, NME1, NME1-NME2, NME4, NME7, NONO, NPR2,
NPRL2, NRBP1, NSL1, NT5C3A, NTF3, NTRK1, NTRK3, NUCLEOLIN, OR13A1, PAK2, PAPSS2, PAX8, PAXBP1, PCCA, PCDHA13, PCDHAC1, PDCD4, PDE6D, PDPK1, PFAS, PGF, PHKB, PHKG1, PI4KA, PI4KAP1,
PI4KAP2, PIK3C2G, PIK3CG, PIK3R2, PIK3R5, PIP4K2C, PIP5K1C, PIP5KL1, PKN1, PKN3, PLA2R1, PLAU, PLK2, PLK4, PLXNA1, PLXNA4, PLXNB2, PLXNC1, PLXND1, POLE, POU5F1, POU5F1B, PRAG1, PRKAA1, PRKAB2,
PRKACA, PRKACG, PRKAR1A, PRKAR2A, PRKCI, PRKCQ, PRKDC, PRKG1, PRKG2, PRP4K, PRR11, PSKH1, PSMB5, PSMC1, PSMD11, PSMD12, PSMD4, PVR, PXK, RAB29, RAB3B, RAB5B, RASSF2, RBBP5, RBKS,
RBM5, RET, RGS11, RGS17, RGSL1, RHCE, RHD, RIOK1, RIPK1, RNF138, RNF217, ROCK1, RPL6, RPS25, RPS6KA1, RPS6KA3, RPS6KB1, RPS6KC1, RPS6KL1, RRM1, S1PR5, SBK1, SCN2A, SCYL3, SEPTIN14,
SFTPB, SGK1, SGK3, SLC10A3, SLC14A1, SLC22A9, SLITRK4, SLK, SLX1A-SULT1A3, SLX1B-SULT1A4, SMG1, SMPD1, SNRPF, SNTB1, SON, SOX10, SPATS2L, SPHK1, SPN, SRBD1, SRP19, SRP9, SRPK1, SRPRA, ST8SIA1,
STAT3, STAT5A, STK17A, STK3, STK32A, STK32C, STK35, STKLD1, STRADA, STX6, SULT1A3, SULT1A4, SUPT16H, SYT1, SYT4, TAOK1, TAS2R5, TEC, TGFBR1, TIGAR, TIPE1, TK1, TMEM130, TNFRSF9, TNK2,
TPK1, TPR, TRAF3IP2, TRIM13, TRIM24, TRIM33, TRRAP, TRUB2, TTC23, TTK, TULP3, TWF1, TWF2, TXNDC15, UBE2D3, UCK2, UGP2, UHMK1, ULK2, UMODL1, UROD, USPL1, UTP4, VCP, WEE1,
WHR1, WNK1, WNK3, WT1, YES1, ZBTB8A, ZFP14, ZFP36L1, ZFR, ZFX, ZNF211, ZNF22, ZNF230, ZNF449, ZNF521, ZNF8, ZNF84

Fitness decreased (198):
CRYBB2, SGIP1, PNPLA5, FGD5, ACSL6, USP40, UBAP1, RNF130, POLR1C, PDCD1, ZNF624, SLC25A27, HLA-B, HLA-DMB, ZNF462, PFN1, SF3B4, NSRP1, CIAO1, TCEA3, SIAH3, HLA-G, HNRNPH3, NR2F6, OR1N2,
MED19, ASPH, TOMM40, KLK1, IGF2R, HLA-H, KCNE4, GABRB3, ARHGEF15, AP1S2, NGB, FREM1, LBP, AHCYL1, PLSCR3, CENPF, TCF3, ARNT, AIRE, UQCRC2, DLX6, WWTR1, CPB1, GALNT4, INPP5F,
AMELX, CASP14, ZNF433, BBX, TGFA, SOX18, TRIM53AP, HDAC8, POU4F3, LIMD1, TMEM256-PLSCR3, PLPP4, ECH1, NIN, YEATS4, PRSS33, CKLF-CMTM1, TARBP1, DSCAM, SRM, SETBP1, ZNF227, SNHG29, HMGB2, DCST1,
PTGR1, FOXA3, PHLPP1, GPX4, HLA-A, RNF40, CCR8, CLDN18, IL1R1, PPM1M, ENO1, ACTL8, DDAH1, FBXW11, INHBB, SLC17A4, AZIN1, EXOSC9, CTSD, NR4A3, UBTF, ITGA9, ADGRD2, ATP2C2, UBQLN4,
DDX31, DEPP1, CHST14, PAF1, SMARCA4, TEAD2, HCAR1, IRX3, USP10, SLC15A4, TIMP3, OR2G3, ZEB2, NINJ1, WSB2, MCTP1, PRKN, OR7G2, RNF24, MED20, GNB1L, CACNA2D2, ARHGEF12, HES4, IGLL1,
IL18R1, FRAT1, USF2, SMARCB1, WDR90, TBX21, STRN4, CARM1, PRDM4, CP, SCNN1G, SIAE, CEBPA, UBE2J2, PRDM10, OLIG3, ATP6V0C, PDS5B, OXCT1, HLA-J, ADAM22, PRDX1, CLDN14, ABHD17A, HSD17B10,
GPR19, GATAD2A, CBFB, RIN2, CYB5R3, BCL2L1, SYT10, CYP2A6, C1QBP, LOC647208, CPE, MBNL1, CBLL2, CYP2W1, MNT, SP1, NDUFS1, ITGA2B, SMPD3, RBMS1, SOS1, PGLS, LTB4R, CASP5, FOXK1,
EP300, G3BP2, PRRG4, ATP5F1A, L3MBTL1, SEMA5A, LRCH4, SPEN, RGS18, SERPINA6, PDCL, STX19, LY75, FOXK2, NPTN, TRIM48, MAX, ZFP28, CLSTN2, DPF2, TRIM49D2, COX8A, IKZF4
